microRNA set: NONMMUG015983
Species: Mus musculus
Database: miEAA, NPInter mature

microRNAs (10):
- mmu-miR-30b-5p
- mmu-miR-384-3p
- mmu-miR-204-5p
- mmu-miR-7229-5p
- mmu-miR-211-5p
- mmu-miR-30c-5p
- mmu-miR-30d-5p
- mmu-miR-7670-3p
- mmu-miR-30a-5p
- mmu-miR-30e-5p
